B Cells
Homo sapiens, Enrichr library PanglaoDB Augmented 2021

Set type: marker genes of a cell type
Resource: https://panglaodb.se/

Genes (182):
ACAP1 ALOX5AP ARHGAP25 ARHGAP30 ARHGAP9 B3GAT1 BACH2 BANK1 BCL11A BIN2 BIRC3 BLNK BST1 BTLA CCR7 CD14 CD180 CD19 CD2 CD22 CD24 CD244 CD27 CD300A CD37
CD38 CD3E CD40 CD48 CD5 CD52 CD53 CD55 CD69 CD70 CD72 CD74 CD79A CD79B CD80 CD86 CEACAM21 CLEC17A CLECL1 CORO1A CR2 CRELD2 CSF2RB CTSS CXCR4
CYTH4 CYTIP DERL3 DNTT DOK2 DOK3 EAF2 EBF1 EDEM1 EDEM2 EVI2B FCER2 FCHSD2 FCMR FCRLA FGD2 FGR FKBP11 FLI1 GMFG GPR174 GPR65 HCLS1 HLA-DQA1 HLA-DRA
HMGA1 HVCN1 IFIT3 IGHA1 IGHD IGHG1 IGHG3 IGHG4 IGHM IGKC IGKV4-1 IGLC1 IGLC2 IGLC3 IGLL1 IGLL5 IKZF1 IL10RA IL12RB1 IL16 IL21R IL2RG IRAG2 IRF4 ITGAL
ITGB7 JAML JCHAIN KLHL6 LAIR1 LAPTM5 LCP2 LILRB1 LILRB2 LSP1 LTB LY6D LY86 LY9 MME MS4A1 MSH5 MYO1G MZB1 NAPSB NCF1 NCF1B NCF1C NCF4 NCKAP1L
NIBAN3 NKG7 P2RY10 P2RY8 PARVG PAX5 PDCD1 PLEK POLD4 POU2AF1 PSTPIP1 PTPRC PTPRCAP PXK RALGPS2 RASAL3 RASGRP3 RCSD1 RHOH RNASE6 S1PR4 SASH3 SCD SDC1 SEC61A1
SELL SEMA6D SIT1 SLAMF1 SLAMF6 SMAP2 SNX20 SP140 SPCS3 SPIB SPN STAP1 SWAP70 TAGAP TBC1D10C TENT5C TIPE2 TLR10 TLR9 TMC8 TNFRSF13B TNFRSF13C TNFRSF17 TNFRSF9 TNFSF4
TRAF3IP3 TXNDC11 VNN2 VPREB1 VPREB3 WAS WDFY4
